Organism: Homo sapiens
Source: Enrichr library Rare Diseases GeneRIF Gene Lists
Set type: genes associated with a disease
Resource: https://www.ncbi.nlm.nih.gov/gene/about-generif

Genes (20):
BRAF, CREBBP, FLNB, FRAS1, FREM2, HCCS, HRAS, KRAS, MAP2K1, MAP2K2, NFIX, PCNT, PDGFB, PIGV, PORCN, PTPN1, SOS1, SRCAP, STRA6, ZEB2

Gene list: Meinecke syndrome
